Gene list: Megakaryocyte Blood Human
Species: Homo sapiens
Database: Enrichr library CellMarker 2024
Set type: marker genes of a cell type
Resource: http://bio-bigdata.hrbmu.edu.cn/CellMarker/

Genes (15):
MYL9 FUT4 CD14 FLII CCL5 PPBP ITGA2B PF4 TUBB1 GNG11 ITGB3 SPARC CD33 GP9 NRGN
